Transcription factor: CIC (capicua transcriptional repressor)
Species: Homo sapiens
Database: DoRothEA, low-confidence levels D and E
Confidence scale: A (highest, curated) to E (lowest, predicted from motifs or co-expression)

Confidence E, positive mode of regulation (455):
SAFB RHBDF1 OSBPL5 SPNS1 DVL3 NCOR2 PRSS27 SCAF1 PPP1R18 ADAR KDM6B FZR1 AHDC1 ZNF335 SEMA4C ANAPC2 BRD4 POFUT2 INPPL1 SUPT5H MAPKBP1 MDC1 AP2A1 IL18BP TRIOBP
ANKRD52 ZMYND15 FOXO6 ACE2 STK11 CABIN1 MARCHF9 SH3BP2 CEP170B NUP188 EDC4 MLXIP CBX6 ITGA3 MED29 TUBGCP2 PRPF8 GIT1 PPM1F CEP250 CACNB1 LEMD2 RAVER1 GIGYF1 GMEB2
TEP1 RHOBTB2 SSH3 MCM3AP SZT2 GAK DVL2 PFAS GNA11 NR1H2 ACAP3 NRXN2 CLCN7 DNM2 MYO9B NLGN2 NRSN2 LAMA5 CD2BP2 ZNF219 FHL3 TMEM184B STRN4 ZNF687 DGKQ
TRPC4AP SMPD4 TSPAN9 WHR1 MTHFR SIVA1 SIN3B SBNO2 ATN1 ZDHHC1 NOTCH1 MAFK ATP11C DAPK3 PLEC SKI MLLT1 LTBP3 PHF1 ITGB4 TEAD3 ATP6V1D ADM5 MAP1S CNTROB
PRPF40B PHKG1 MED12 SAMD4B BICRA EHBP1L1 KMT2A POM121C SGSM2 DPH1 GLIS2 TOP3A RAB43 UBE2I H6PD RIPOR1 PCNX3 STAT2 RUSF1 MYO18A WDR90 ERF SH3GL1 EML3 STRADA
SNRNP200 TCF3 CAMTA2 ZC3H4 MBD6 SART3 RELA DENND1A GRM2 STAT5A PPP1R9B MSH5 RANBP3 AXIN1 PRRC2B MAP3K14 LRRC41 ENO2 INF2 IRF2BPL LTAP1 SLC39A1 DZIP1L BAZ2A CREBBP
BCAR1 SLC12A7 SRCAP GRAMD1A RBM19 MROH1 TCOF1 ZNFX1 SF3A2 LTBR DENND2B PACS1 BRD1 LRCH4 MVP NUP205 SUPT6H DBNL DLGAP4 FLOT1 PXN MICALL2 MAD2L2 CCDC9 KMT2B
RGMA FAM219A PHF21A DMWD CUEDC1 MTSS2 FOXP4 RNF213 CRTC3 PITPNM2 UVSSA ZNF142 CEP131 ROM1 RTEL1 ARVCF MRTFA ATXN2L MSL1 CACTIN SPG7 COG1 SHFL UBAP2L GNAI2
ETFA RAPGEF1 GATAD2A TRIP6 STMN3 WIZ GRIK5 USP20 NDST1 DICER1 SSBP4 OGFR RELB KMT2D POU2F1 PNPLA6 KHNYN BAG6 MED22 SCYL1 SLC8B1 EMILIN1 COL18A1 KCTD2 CSNK1D
ELL INTS1 LDB1 GTPBP1 AP3D1 HMG20B ADGRL1 STAT3 CRTC1 PTPN23 SLC4A2 MRPS33 AZIN1 CTC1 TBC1D9B PORCN EHMT1 FPGS MBOAT7 ZC3H7B SLC26A11 KIF26A MAN2A2 PRKD2 CHERP
TAOK2 MTA1 BAP1 MED24 KHSRP SETD1A PI4KA CNTNAP1 RABL6 GBF1 SBF1 CSNK1G2 PPP6R2 ARID3A BAHCC1 AP5Z1 RNF40 YJU2B CASKIN2 PLEKHM2 PLXNA3 DAB2IP BSN CARM1 PCDH11X
STARD3 DCHS1 ADAMTS7 PTP4A3 PHF12 SGSH PFKL NEURL4 HCFC1 CYBC1 XAB2 TYK2 ARHGAP39 NOTCH3 PTPRU LMF2 PHF2 CDK2 DENND4B HTT CCDC57 UNK STX16-NPEPL1 GRAMD4 CLASRP
GRINA ALPK1 RALY ZNF628 AKT1 RAB11FIP3 LZTS2 ZFTA ZMIZ2 SUGP2 PELP1 MED16 NSMF CDK9 SPEN ARHGEF17 MINK1 ATG2A PGS1 TEAD2 KDM2A VAV2 PLXNB2 DNMT1 TCIRG1
GNB2 MNT RNF216 PRR12 BET1L POLD1 TAB1 USP11 RNF31 SFSWAP RARA BCL9L ZNF865 KRABD3 HELZ2 BRD2 TMEM259 COQ8B RAF1 PRRC2A ZCCHC14 BCL3 ANKRD11 SFI1 MAN1B1
SLC26A1 SHC1 TNRC18 SLC12A4 CCDC85C ILF3 GPSM1 PLPPR2 IDH3G FBXO2 ZNF512B EEIG1 SEC16A ASXL1 EXOC3 KDM4B MED15 MAPK7 SNX33 ZNF516 BRAT1 TENT4A MAP3K11 CARD19 STK35
PML TCF25 MARK4 SHF VPS51 RTEL1-TNFRSF6B TSC2 UBA1 SPHK1 SNAPC4 PNKP FBRS TCF7L1 DCAF15 AMPD2 CFAP410 FBRSL1 ZNF384 ARL6IP1 TMEM8B HDAC7 MAML1 ARID5A SF3B2 SETD1B
CDKN2D RNF123 RAI1 NEURL1 RIDA GNL1 MGRN1 PPP6R1 CDC25B EP400 PKD1 AKAP8 RAB34 KGD4 TNPO2 MLLT6 MECP2 FAM20C RNPS1 CMTR1 USP22 PCIF1 ARL8A SCMH1 MYH9
CC2D1A TAPBP TXLNA ZSWIM8 NFIC MAP2K7 PROSER3 CHD4 IFFO2 SCAMP4 ATP11A STING1 CLCN6 REXO1 POU6F1 TTYH3 ARHGEF2 CRTC2 CTU2 FLOT2 DHX38 PISD SHISA5 DOT1L SEPTIN9
CLSTN3 HPS4 RXRB PLD2 NEK6
